GOMF_RETINAL_DEHYDROGENASE_NADPLUS_ACTIVITY
Homo sapiens, MSigDB 2026.2.Hs, GO molecular function

retinal dehydrogenase (NAD+) activity

Exact source: GO:0001758

Members (11):
- AKR1B1 (aldo-keto reductase family 1 member B)
- AKR1B10 (aldo-keto reductase family 1 member B10)
- AKR1C3 (aldo-keto reductase family 1 member C3)
- AKR1C4 (aldo-keto reductase family 1 member C4)
- ALDH1A1 (aldehyde dehydrogenase 1 family member A1)
- ALDH1A2 (aldehyde dehydrogenase 1 family member A2)
- ALDH1A3 (aldehyde dehydrogenase 1 family member A3)
- ALDH1B1 (aldehyde dehydrogenase 1 family member B1)
- ALDH2 (aldehyde dehydrogenase 2 family member)
- ALDH8A1 (aldehyde dehydrogenase 8 family member A1)
- HSD17B13 (hydroxysteroid 17-beta dehydrogenase 13)
